# communication

Organism: Homo sapiens
Source: Harmonizome dataset GeneRIF Biological Term Annotations
Set type: biological term
Association: gene-biological term associations from literature-supported statements describing functions of genes
Measurement: association by literature curation

Genes (157):
ADIPOQ, AHSG, AIF1, APCS, APP, AQP4, AR, ASPM, ATM, ATP7A, AVP, AVPR1A, BCL2L11, BMP15, BMP4, BMP7, BSG, C3, CADM1, CAMK2A, CAMK2B, CAMK2D, CAMK2G, CASP8, CASR,
CAV1, CCN3, CCND1, CCR3, CD151, CD274, CD55, CD82, CDH1, CIB1, CISD1, CLEC17A, CNTNAP2, CSK, CTNNB1, CX3CR1, CXCL8, CXCR4, EDN1, EFEMP1, EGF, EGFR, EMP1, EPCAM, ESR1,
F2, FGF1, FGF2, FGFR1, FLOT2, FOS, FOSB, FOXP2, FSTL3, FYN, GDF5, GDF9, GJA1, GJA4, GJA5, GJA8, GJB1, GJB2, GJC1, GJD2, GSN, GSTA1, H2AX, HGF, HIF1A,
HNF4A, IGF1, IL1B, IL6, IQGAP1, ITGA2B, ITGB3, JUN, JUNB, JUND, LAT, LCP2, LHCGR, LPP, LUM, MAPK1, MBL2, MCL1, MED12, MKLN1, MT1A, NOTCH3, NPPB, NTRK2, OXT,
OXTR, P2RY12, PAEP, PCDH11X, PCDH8, PDCD1LG2, PDGFA, PDGFRA, PENK, PGR, PLP1, POLG, PRKD2, PRNP, PSEN1, PTGS2, PTHLH, PTK2, PTPN13, PTPN4, PTX3, PXN, RAB22A, RAD50, RANBP9,
RAPGEF3, RHOA, RXRA, S100B, SARS1, SCARB1, SCG3, SCRIB, SELPLG, SEMA3A, SHANK3, SLC15A1, SLC6A4, SNAI1, SOD1, SOD2, TEAD4, TGFB1, TIMP1, TJP1, TNF, TNFAIP6, TNFRSF10B, TNFSF10, TOP2A,
TP53, TREX2, TRIP6, TSHR, UGDH, VDR, WARS1
